Organism: Homo sapiens
Source: ChEA3, GTEx co-expression library
Content: the 300 genes whose expression follows the factor's most closely across GTEx samples

Co-expressed genes (300):
KDM5A ARID2 ANKLE2 ZNF800 CCNT1 RNF168 CSNK2A2 SCAF4 CDK12 ZMYM2 KDM3A PPP4R3A QRICH1 ZNF57 GATAD2A AMMECR1L UBAP2L L3MBTL4 PHF13 AQR BTAF1 DCST2 ETV3 MBTD1 SMURF1
PHLDB3 GEMIN4 FARP2 H3-3B CSNK2B BRD1 RFWD3 DUS3L SIN3A TRIM33 ADSS2 PABPC1 DCST1 GPC2 DHX15 PIP5K1A BAZ2A KLF4 TBC1D13 ZBTB5 SPPL3 EFCAB14-AS1 MIDEAS ARIH1 PARK7
WEE1 SACK1F ARL4A HNRNPL SNRNP25 SLC71A1 KDM5B ZNF271P ZSCAN25 VAPB DDX19B BRWD3 ARFGEF1 PROSER3 KRT10-AS1 KLHL22 USP42 LONRF1 LYPD6B TPR BTG3 OTULIN AMIGO1 SNIP1 PER2
KDM2A ZNF32 ABHD14A SLC10A6 CDCA4 TLCD3A DIS3L2 KLF11 COA5 REEP4 REX1BD PHF8 PRRC2C CD99L2 MSH5 CNOT1 SCAF8 STK24 MICAL2 MLLT10 WRN PAQR7 PPP1R3F SS18 ACYP2
LRRC1 ZDHHC3 BARD1 TUFT1 ZNF410 HNRNPUL1 SIK1 MOCS2 ZNF598 WDFY2 SDR42E1 SEC22A YRDC ACTL6A TBC1D32 ATAD2B FIZ1 TYSND1 EZH2 ZSCAN16-AS1 WAPL AHCTF1 ELL3 PRPF40A EGFR
GAPVD1 GMPS MBD1 SUDS3 TBC1D10A DDX47 SENP1 RNF19A ZBTB21 SMARCD3 XRCC6 NUP188 LINC01343 PIGL GPBP1L1 VBP1 SF3A1 LINC00592 IST1 CYP2R1 SIAH1 XPO5 NUP98 ATXN1L NOTCH2
NIPAL4 OVOL1 ZNF736 TMEM126B NECTIN4 AP1G1 RCHY1 TTC7B RORA-AS1 MYC PTBP3 SF3A2 TTC1 PERP ESPN NUDT3 BABAM1 GPATCH2 PLPBP USE1 ZNF525 DENND4C NUP155 MYPOP PHRF1
SERPINB8 YTHDF2 TMEM161B-DT SERTAD2 ATXN3 PTBP1 OTUB2 IRF6 ZNF835 USF2 LINC01963 TUSC2 MRPL48 UTP18 ETF1 ZNF440 RNF139 NGRN PSORS1C1 ANKRD46 RBBP6 GJB3 RNH1 SHISA4 RALGPS2
PLAGL2 SNHG33 TRIM29 ZNF358 BRPF1 UBE2D4 DEGS1 METTL14 POU2F3 ZDHHC5 OVOL1-AS1 TCAIM FAM76B HS3ST6 ZNF853 METRNL BCDIN3D-AS1 EP300 MKKS FAF2 NIPBL ZNF217 SLC35F2 C3orf52 ACVR2A
PLEKHG4 SACK1B SMC3 NUP107 PKP1 TFAP2A R3HCC1L ARHGEF5 PIN4 CTSV FDX2 CSNK1G1 RBM44 DR1 EIF4A1 KLC3 TARS3 HDHD2 KDM6A SNAPC5 CERS3 CPEB2 CNOT9 C22orf39 KRT80
DIS3 ATP7A MOV10 CNTROB RGPD8 CASTOR3P ZNF285 SCML1 PLA2G4C WDR20 H2AZ2 AACSP1 TLE5 ST7L ZNF750 NABP2 DNMBP COA6 SMARCC1 COL17A1 AP3S2 TANC1 DSC3 TMEM45A DMKN
DDX43 ZNF766 DSP NEMP1 SMPD2 TRIP12 TRIM35 TNS4 CLCN4 KNTC1 STK35 RBBP8 TGM5 LMNA CBX2 LAMP1 KRT1 FBRS TMEM254 PARD6G SERPINB5 CLDN1 ZNF574 PPP1R13L TET3

Transcription factor: ADNP2 (ADNP homeobox 2)
